Gene set: regulation of microtubule polymerization or depolymerization (GO:0031110)
Species: Caenorhabditis elegans
Database: WormEnrichr library GO Biological Process GeneRIF Predicted zscore
Set type: genes predicted for the term from their co-expression with genes already linked to it

Genes (200):
pkn-1, F52H2.1, C29E4.11, F46H5.4, igcm-1, fbxo-11.2, C11E4.6, jmjd-3.1, dex-1, unc-84, F47G4.4, B0507.2, zfp-1, tag-273, noca-1, cey-1, ceh-20, dyf-7, skr-21, B0353.1, set-19, dpy-19, T20F5.4, F48E3.2, Y57G11C.33,
hpk-1, let-92, unc-115, col-121, C16H3.3, ife-4, ZK829.9, tsp-20, ceh-48, cap-1, F38B6.6, sam-4, F14B4.1, ttyh-1, unc-70, mig-10, rhgf-2, exc-4, ebax-1, daf-19, nlf-1, unc-97, zig-10, lrch-1, plx-2,
ldb-1, hsp-12.1, coh-1, clec-78, elks-1, unc-120, let-526, gldi-4, mig-15, hlb-1, K04B12.2, mig-2, F36D4.5, C06A6.2, osg-1, clc-7, ajm-1, C24H10.2, R03H10.2, F11D5.1, syg-2, pat-9, egl-46, syd-2, F59C12.3,
C06B8.7, dpy-27, smp-1, ZK484.3, T23F11.4, C26B9.6, B0286.1, nab-1, tsp-17, ark-1, toca-1, nhr-91, csk-1, ceh-58, Y119C1B.10, dgn-1, rgl-1, dhs-27, ddr-2, cwn-2, C33D9.6, grdn-1, F52G3.1, dsh-1, spc-1,
pqn-73, rab-6.2, mfsd-10, rga-2, egl-26, apl-1, vab-3, flcn-1, nra-3, C09F5.1, zag-1, kal-1, hmr-1, F35D2.3, F58H1.5, miz-1, ifa-3, cst-1, magu-4, cdc-25.2, nlr-1, baz-2, vab-1, hmp-1, dpy-21,
rnf-121, F33G12.6, prkl-1, Y38H6C.16, rrc-1, gap-2, lron-12, klc-2, mel-11, praf-3, chts-1, eya-1, T09B4.5, agr-1, sax-3, C05E11.3, lin-26, sup-37, K09F5.6, F20C5.6, atf-2, F26F12.4, afd-1, F19C6.2, chtb-1,
snf-1, F43B10.1, lhpp-1, eva-1, F53B3.5, dpy-10, W03G11.4, T14B1.1, atf-6, cutl-28, F13H10.5, aqp-2, ina-1, pros-1, tag-278, dlg-1, tag-275, sdn-1, elt-6, alg-1, gei-4, lgl-1, mtcl-1, mab-20, F52D10.2,
hbl-1, ttbk-7, M03D4.4, tol-1, set-20, somi-1, mlc-5, ftt-2, gakh-1, cam-1, gei-13, igcm-3, sup-12, rab-14, F10G8.8, R03G5.6, apb-1, crb-1, mbk-2, cdh-9, nsy-4, dpy-17, ZK287.1, F57G12.1, sor-1
